# STAT6 (signal transducer and activator of transcription 6)

Organism: Homo sapiens
Source: ChEA3 tissue library, ovary
Content: genes co-expressed with the factor in samples of this tissue

Co-expressed genes (300):
RPEP3, RP11-440J4.2, CISH, RP11-106E7.1, VPS26BP1, RP1-224A6.8, RP1-168P16.3, IMP3P2, HLA-J, RP11-184I16.3, AC006195.2, KIAA1614, GSTM3P2, MTCO3P31, LIPT1P1, STARP1, RP11-671E7.1, LRRC34P1, CEACAMP6, RP11-409K15.1, AK2P2, RP11-986E7.2, PRSS41, RP11-249L12.1, RPL31P60,
RPL23AP74, KRTAP21-4P, LIPE, HNRNPCP1, SYNDIG1L, CTA-963H5.5, IMMTP1, RP11-622C24.1, ATP6AP1L, RP11-62C3.8, RP11-155G15.3, MESTP3, CCDC42, TXLNB, SRP72P2, C3orf85, GLUD1P3, CRYZP1, RP11-420K14.6, UPF3AP2, BRI3BPP1, PROB1, VDAC1P1, ACKR2, DBF4P1,
ELL2P1, RP11-556O9.4, GAPDHP15, RPL7P52, WHAMMP2, AC005033.6, GZF1, RP11-311D14.1, AC018638.1, H3C9P, RP11-524L6.2, RP11-8H2.1, PRDX2P3, PTTG3P, RP11-578F21.4, SESN1, ADAD2, RPL7P49, EIF4BP6, ENTR1P2, PDZPH1P, TMEM14DP, ZIC3, EIF4BP3, PTP4A2,
CDK3, CTD-3105H18.14, MPRIPP1, POLI, RS1, FKRP, CCDC28A, MTCO1P28, AKAP3, RP1-274L7.4, ZC3H10, ALDH7A1P1, RP11-62E14.2, KCTD16, HSP90AA4P, RP13-644M16.1, RBBP4P2, RP11-126O22.9, SPATA32, LHFPL4, AC002429.5, DENND10P1, FTMT, ZC3H4, AC007256.5,
PPFIA4, TRGV2, RP11-402J7.2, THUMPD1P1, RP11-606M12.1, ZNF774, RP11-454P7.3, ZFP69B, CD226, GPR149, LL0XNC01-221F2.2, BNIP3P39, CTD-2033D24.2, RRN3P3, USP36, MILR1, YPEL4, RPL4P6, AC004158.1, OR2L1P, NPM1P30, RP3-468K18.7, ZNF732, ARHGEF10, GNAQP1,
LRRC37A6P, RPS27P25, KRT18P60, RUSC1, RP11-1415C14.4, OR5P3, RPS10P14, TBL1Y, GRK7, HOXD3, GNRH1, AL590235.1, RP11-325P15.2, MARCHF8, SMARCB1, NKAIN3, RP11-391L3.5, NR2E3, RP11-77K12.5, ARHGAP42P5, PPP4R1L, LAIR1, FAM193B, AC108925.1, AC109486.1,
AL023875.1, CRACD, ZNF286B, RP11-436M15.1, GUCA1A, CALM2P3, SREK1, AC002069.5, AC136616.2, AC243945.1, LDHAL6FP, AC017081.1, AC017081.3, ZNF442, KCNC4, NTAN1P2, RPL23AP7, MVP, RP11-753G20.2, FAM227A, AL136097.1, BCORP1, IFT70A, MTND1P10, CLASP1,
RP11-1319K7.1, RP11-195E2.2, FAM219A, AC109829.2, DENND3, YBX1P2, BLACE, LLNLF-187D8.1, RP11-697N18.3, BDP1P, MICAL1, ZNF526, PTGES3L, CGREF1, RP13-104F24.1, TSPAN17, PLPP4, HTATSF1P1, EEF1A1P25, TRIM24, RP11-640M9.4, SEMA4B, RP11-526A4.1, RP3-369A17.6, AMBRA1,
MYO18A, CLCN2, ARL4C, CCL14, MTRF1LP2, TIMM23B, SLC22A25, RP11-142C4.5, PLBD2, HNRNPA1P72, MARK2P4, RP11-1264N5.1, RP11-177C12.4, RP11-134E15.2, NDUFAF7, HRK, RASSF2, RPS11P5, CHMP4BP1, RP3-423B22.5, RP11-216M21.1, SAPCD1, RP11-949J7.8, ASB14, BRD9,
AC006042.8, TTLL3, MAU2, RP11-101E3.5, RPS11P6, XKRX, BRD1, RP11-483E23.2, RP11-244F12.1, CYP2F1, SPINK4, FUT2BP, TBC1D17, ADCY7, TOP3B, AC159540.14, MAN2C1, FBXL13, ACVRL1, CYBC1, AHSA2P, PGLS, CXCL12, AC016142.1, AC104981.1,
AL133335.1, PTPRB, NBEAL2, ZNF875, ZMAT5, TUBBP2, POLG, POLR3E, BDP1, CREG2, ST20-MTHFS, PHLDB1, RASSF6, MINK1, CACNA1E, PLXNB2, RP11-1212A22.4, MYO15B, CTD-2006C1.10, IL17RC, RP4-635E18.9, MTMR3, TRANK1, PITPNM2, ZNF19,
TRAV13-2, RP11-6L6.2, TRAPPC12, ANKRD13D, CTD-2514C3.1, JMJD7-PLA2G4B, ZSCAN5DP, SMARCC2, CASP16P, SELENOO, MICALL2, NEURL4, SERBP1P6, PLEKHM1, PPP6R2, NHLRC3, ZNF329, RAB36, RP11-458D21.5, AC004813.1, ZNF646, PARP10, ANXA13, GATAD2B, PIGG
